Organism: Danio rerio
Source: Gene Ontology annotations
Aspect: biological process
Evidence codes: IBA biological aspect of ancestor; IEA electronic annotation; IMP mutant phenotype

Genes annotated directly (6):
- ccl39.2 (chemokine (C-C motif) ligand 39, duplicate 2): involved in, IBA
- ccl33.3 (chemokine (C-C motif) ligand 33, duplicate 3): involved in, IBA
- si:dkey-92i15.4 (si:dkey-92i15.4): involved in, IEA
- vegfaa (vascular endothelial growth factor Aa): involved in, IBA
- tdgf1 (teratocarcinoma-derived growth factor 1): acts upstream of or within, IMP PMID:15068797
- il16 (interleukin 16): involved in, IEA

GO term: induction of positive chemotaxis
Any process that initiates the directed movement of a motile cell or organism towards a higher concentration in a concentration gradient of a specific chemical.
Identifier: GO:0050930
Parent terms: is a positive regulation of positive chemotaxis
